# benzocaine

Organism: Homo sapiens
Source: DSigDB
Evidence: text mining of abstracts

Genes named with it (2):
- HBB (hemoglobin subunit beta): PMID 24649793, 19725841, 22915889, 23798277, 24688201, 23079863
- HBG2 (hemoglobin subunit gamma 2): PMID 21726594, 20637402, 23756080, 22915889, 24602400, 23798277
